Gene set: TG(18:0/22:6(4Z,7Z,10Z,13Z,16Z,19Z)/18:3(9Z,12Z,15Z))
Species: Homo sapiens
Database: Harmonizome dataset HMDB Metabolites of Enzymes
Link: http://www.hmdb.ca/metabolites/HMDB45444
Set type: metabolite
Association: protein-metabolite associations by manual literature curation
Measurement: association by literature curation

Genes (34):
- APOA4 (apolipoprotein A4)
- MOGAT1 (monoacylglycerol O-acyltransferase 1)
- LIPG (lipase G, endothelial type)
- APOC3 (apolipoprotein C3)
- APOA1 (apolipoprotein A1)
- DGAT1 (diacylglycerol O-acyltransferase 1)
- LIPA (lipase A, lysosomal acid type)
- CPT1B (carnitine palmitoyltransferase 1B)
- LIPE (lipase E, hormone sensitive type)
- CPT2 (carnitine palmitoyltransferase 2)
- LPL (lipoprotein lipase)
- MOGAT3 (monoacylglycerol O-acyltransferase 3)
- DGAT2 (diacylglycerol O-acyltransferase 2)
- PNPLA3 (patatin like domain 3, 1-acylglycerol-3-phosphate O-acyltransferase)
- CES1 (carboxylesterase 1)
- MOGAT2 (monoacylglycerol O-acyltransferase 2)
- SLC27A1 (solute carrier family 27 member 1)
- CD36 (CD36 molecule (CD36 blood group))
- P4HB (prolyl 4-hydroxylase subunit beta)
- APOA5 (apolipoprotein A5)
- CETP (cholesteryl ester transfer protein)
- APOE (apolipoprotein E)
- CPT1A (carnitine palmitoyltransferase 1A)
- MGLL (monoglyceride lipase)
- PLB1 (phospholipase B1)
- PNLIPRP2 (pancreatic lipase related protein 2 (gene/pseudogene))
- APOB (apolipoprotein B)
- PNLIP (pancreatic lipase)
- LIPF (lipase F, gastric type)
- PNPLA4 (patatin like domain 4, phospholipase and triacylglycerol lipase)
- CEL (carboxyl ester lipase)
- PNLIPRP1 (pancreatic lipase related protein 1)
- MTTP (microsomal triglyceride transfer protein)
- LIPC (lipase C, hepatic type)
